corpus striatum (part 1 of 6)
Mus musculus, Alliance of Genome Resources curated wild-type expression

Identifier: EMAPA:17549
Parent terms: part of telencephalon
Child terms with annotated genes: dorsal striatum (275); ventral striatum (97)
Aspect: anatomical structure

Genes expressed here (3138):
- Esrra: (TS28, knock-in reporter) PMID:24194600; (TS21, RNA in situ) PMID:9256346; 1 more
- Nfu1: (TS28, RNA in situ) PMID:12915448
- Mapk9: (TS27, western) PMID:27480591
- Lgals3bp: (TS28, RT-PCR)
- Nfia: (TS22, RNA in situ) PMID:14681479; (TS21, RNA in situ) PMID:15618518; 1 more
- Dvl3: (TS28, RT-PCR); (TS25, RNA in situ) PMID:16487141; 2 more
- Man1a: (TS22, RNA in situ) PMID:14681479
- Abcg4 (ATP binding cassette subfamily G member 4): (TS22, RNA in situ) PMID:14681479
- Notch3: (TS22, RNA in situ) PMID:14681479; (TS28, RT-PCR)
- Abcc9: (TS22, RNA in situ) PMID:14681479
- Bcl9: (TS23, RNA in situ) PMID:21267068
- Adam5 (a disintegrin and metallopeptidase domain 5): (TS21, RNA in situ) PMID:16033648
- Trim39: (TS28, knock-in reporter) PMID:24194600
- Esr2: (TS26, immunohistochemistry) PMID:17159139; (TS27, RT-PCR) PMID:10624800; 5 more
- Trip6: (TS24, immunohistochemistry) PMID:25044744; (TS28, immunohistochemistry) PMID:25044744
- Exosc8: (TS28, knock-in reporter) PMID:24194600
- Tle4: (TS23, RNA in situ) PMID:32561725; (TS23, RNA in situ) PMID:21267068; 1 more
- Gbx2: (TS21, RNA in situ) PMID:8601031; (TS27, RNA in situ) PMID:15618518; 1 more
- Fgfr4: (TS22, RNA in situ) PMID:14681479
- Rad21: (TS28, RT-PCR); (TS22, RNA in situ) PMID:14681479
- Phgdh: (TS22, RNA in situ) PMID:14681479
- Stk16: (TS28, knock-in reporter) PMID:24194600
- Oat: (TS22, RNA in situ) PMID:14681479
- Cited2: (TS27, RNA in situ) PMID:15618518; (TS21, RNA in situ) PMID:15618518; 1 more
- Suclg2: (TS22, RNA in situ) PMID:14681479
- Ogfod3: (TS28, knock-in reporter) PMID:24194600
- Cd79b: (TS28, RT-PCR)
- Col6a1: (TS22, RNA in situ) PMID:14681479
- Lgi3: (TS28, RT-PCR) PMID:16545924; (TS26, RT-PCR) PMID:16545924
- Dbt: (TS22, RNA in situ) PMID:14681479
- Mta2: (TS27, RNA in situ) PMID:15618518; (TS21, RNA in situ) PMID:15618518
- Toe1 (target of EGR1, member 1 (nuclear)): (TS28, knock-in reporter) PMID:24194600
- Vax1: (TS22, RNA in situ) PMID:14681479; (TS21, RNA in situ) PMID:15618518
- Hnrnpk: (TS27, RNA in situ) PMID:16033648; (TS21, RNA in situ) PMID:16033648
- Vldlr: (TS22, RNA in situ) PMID:14681479
- Ctps1: (TS22, RNA in situ) PMID:14681479
- Itga7: (TS28, RT-PCR)
- Rbm26: (TS27, RNA in situ) PMID:16033648
- Polr1a: (TS28, knock-in reporter) PMID:24194600
- Eif3b (eukaryotic translation initiation factor 3, subunit B): (TS27, RNA in situ) PMID:16033648; (TS21, RNA in situ) PMID:16033648
- Strn4: (TS28, knock-in reporter) PMID:24194600
- Lep: (TS28, RT-PCR)
- Gnal: (TS23, RNA in situ) PMID:19030180
- Stmn3: (TS22, RNA in situ) PMID:14681479
- Cdc42: (TS23, RNA in situ) PMID:21267068; (TS28, RT-PCR); 1 more
- Myl6: (TS28, RT-PCR)
- Fam13b: (TS28, knock-in reporter) PMID:24194600
- Bicdl1: (TS28, knock-in reporter) PMID:24194600
- Zcchc14: (TS21, RNA in situ) PMID:15618518
- Prdx5: (TS27, RNA in situ) PMID:15618518
- Zfp57: (TS21, RNA in situ) PMID:15618518; (TS27, RNA in situ) PMID:15618518
- Akap7: (TS28, knock-in reporter) PMID:24194600
- Hnrnph2: (TS21, RNA in situ) PMID:16033648; (TS27, RNA in situ) PMID:16033648
- Mbd1: (TS21, RNA in situ) PMID:15618518
- Ppm1g: (TS28, RT-PCR)
- Sall2: (TS27, RNA in situ) PMID:15618518
- Pnp: (TS22, RNA in situ) PMID:14681479
- Gas5: (TS22, RNA in situ) PMID:14681479
- Taf15: (TS28, western) PMID:28453628; (TS21, RNA in situ) PMID:16033648; 1 more
- Dpm1: (TS22, RNA in situ) PMID:14681479
- Tubb3: (TS28, RT-PCR) PMID:20466094; (TS25, immunohistochemistry) PMID:27166167; 1 more
- Lmo4: (TS23, RNA in situ) PMID:19111533; (TS25, RNA in situ) PMID:21368052; 5 more
- Ppp1r1b: (TS27, western) PMID:14741752; (TS28, immunohistochemistry) PMID:31225596; 14 more
- Vps9d1 (VPS9 domain containing 1): (TS28, knock-in reporter) PMID:24194600
- Rbm43: (TS21, RNA in situ) PMID:16033648
- Orai1: (TS28, knock-in reporter) PMID:24194600
- Rps19bp1: (TS28, knock-in reporter) PMID:24194600
- Drc8: (TS28, knock-in reporter) PMID:24194600
- Trp53inp1 (transformation related protein 53 inducible nuclear protein 1): (TS22, RNA in situ) PMID:14681479
- Nrg1: (TS22, immunohistochemistry) PMID:11425901; (TS26, RNA in situ) PMID:9342050; 5 more
- Rpl7l1: (TS28, knock-in reporter) PMID:24194600
- Mirg: (TS23, RNA in situ) PMID:22033866
- Zfp36l1: (TS28, RT-PCR)
- Itgb4: (TS28, RT-PCR)
- Commd9: (TS28, knock-in reporter) PMID:24194600
- Nrxn2: (TS23, RNA in situ) PMID:7722633
- Smim11: (TS22, RNA in situ) PMID:14681479; (TS28, knock-in reporter) PMID:24194600
- Borcs6: (TS28, knock-in reporter) PMID:24194600
- Ppp1r9b: (TS28, knock-in reporter) PMID:24194600
- Cox5a: (TS22, RNA in situ) PMID:14681479
- Ak3: (TS22, RNA in situ) PMID:14681479
- Copg1 (coatomer protein complex, subunit gamma 1): (TS22, RNA in situ) PMID:14681479
- Calb1: (TS22, RNA in situ) PMID:14681479; (TS22, RNA in situ) PMID:17953485; 9 more
- Igf2r: (TS28, RT-PCR)
- Bmerb1: (TS27, RNA in situ) PMID:25099998; (TS25, RNA in situ) PMID:25099998; 1 more
- Fgf8: (TS28, knock-in reporter) PMID:24194600
- Fh1: (TS22, RNA in situ) PMID:14681479
- Mapk8ip2: (TS22, RNA in situ) PMID:14681479
- Mir129-1: (TS28, RT-PCR) PMID:23390134
- Tmem86b: (TS28, knock-in reporter) PMID:24194600
- Aldh18a1: (TS22, RNA in situ) PMID:14681479
- Bdh1: (TS22, RNA in situ) PMID:14681479
- Snx18: (TS28, knock-in reporter) PMID:24194600
- Smpd1: (TS22, RNA in situ) PMID:14681479
- Hes3: (TS22, RNA in situ) PMID:14681479
- Ctcf: (TS21, RNA in situ) PMID:15618518; (TS28, RT-PCR); 1 more
- P4ha3: (TS22, RNA in situ) PMID:14681479
- Gsta1: (TS22, RNA in situ) PMID:14681479
- Vmn1r26: (TS21, RNA in situ) PMID:16033648
- Ptchd1: (TS26, RT-PCR) PMID:28416808; (TS28, RT-PCR) PMID:28416808
- Slc1a2: (TS23, RNA in situ) PMID:21267068; (TS28, RT-PCR)
- Cox5b-ps: (TS22, RNA in situ) PMID:14681479
- Sirt1: (TS28, immunohistochemistry) PMID:17197703
- Zdhhc2: (TS23, RNA in situ) PMID:21267068
- Elovl2: (TS22, RNA in situ) PMID:14681479
- Pde12: (TS28, knock-in reporter) PMID:24194600
- Zbtb4: (TS28, knock-in reporter) PMID:24194600
- Vcan: (TS21, immunohistochemistry) PMID:26385570; (TS23, immunohistochemistry) PMID:26385570
- Myc: (TS23, RNA in situ) PMID:21267068; (TS27, RNA in situ) PMID:15618518; 1 more
- Neurl1b: (TS21, RNA in situ) PMID:19723503; (TS28, RT-PCR) PMID:19723503
- Ewsr1: (TS21, RNA in situ) PMID:16033648; (TS28, western) PMID:28453628; 1 more
- Zrsr2: (TS27, RNA in situ) PMID:16033648; (TS21, RNA in situ) PMID:16033648; 1 more
- Ccna2: (TS22, RNA in situ) PMID:14681479; (TS28, RT-PCR)
- Ca10: (TS22, RNA in situ) PMID:14681479
- Tenm1: (TS22, RNA in situ) PMID:14681479; (TS23, RNA in situ) PMID:28558017; 3 more
- Meis3: (TS28, knock-in reporter) PMID:24194600; (TS21, RNA in situ) PMID:15618518
- Mitf: (TS28, RT-PCR); (TS23, RNA in situ) PMID:21267068
- Mapk10 (mitogen-activated protein kinase 10): (TS23, RNA in situ) PMID:21267068
- Cdh5 (cadherin 5): (TS22, RNA in situ) PMID:14681479
- Egr4: (TS27, RNA in situ) PMID:15618518
- Cox5b: (TS22, RNA in situ) PMID:14681479
- Tcf12: (TS22, RNA in situ) PMID:14681479; (TS27, RNA in situ) PMID:15618518; 1 more
- Htr2a: (TS28, RT-PCR)
- Stk38: (TS28, knock-in reporter) PMID:24194600
- Esco2 (establishment of sister chromatid cohesion N-acetyltransferase 2): (TS22, RNA in situ) PMID:14681479
- Hsf2: (TS28, knock-in reporter) PMID:24194600
- Elmod2: (TS28, knock-in reporter) PMID:24194600
- Zswim6: (TS22, RNA in situ) PMID:34321999
- Ppp3ca: (TS23, RNA in situ) PMID:21267068
- Foxn3: (TS21, RNA in situ) PMID:15618518
- Pibf1: (TS28, knock-in reporter) PMID:24194600
- Prkcq: (TS28, RT-PCR)
- Cmpk1: (TS22, RNA in situ) PMID:14681479
- Peg12: (TS23, RNA in situ) PMID:21267068
- Gpx1: (TS22, RNA in situ) PMID:14681479
- Sesn1 (sestrin 1): (TS28, knock-in reporter) PMID:24194600
- Slc6a17: (TS23, RNA in situ) PMID:21267068
- Rnf10: (TS28, knock-in reporter) PMID:24194600
- Adcyap1: (TS28, knock-in reporter) PMID:25071457
- Lrrc51: (TS28, knock-in reporter) PMID:24194600
- Akap8: (TS22, RNA in situ) PMID:14681479
- Hoxa2: (TS22, RNA in situ) PMID:14681479
- Mccc1: (TS22, RNA in situ) PMID:14681479
- Chlsn: (TS28, knock-in reporter) PMID:24194600
- Acss2: (TS22, RNA in situ) PMID:14681479
- Lin28b: (TS28, knock-in reporter) PMID:24194600
- Camk2g: (TS22, RNA in situ) PMID:14681479
- Cul4a (cullin 4A): (TS28, knock-in reporter) PMID:24194600
- Ppp2cb: (TS28, knock-in reporter) PMID:24194600
- Fgfbp3: (TS23, RNA in situ) PMID:21267068
- Dennd6b: (TS23, RNA in situ) PMID:21267068
- Tor1b: (TS28, western) PMID:16458269; (TS25, western) PMID:16458269; 2 more
- Rnf25: (TS28, knock-in reporter) PMID:24194600
- Nxn (nucleoredoxin): (TS28, knock-in reporter) PMID:24194600
- Bhlhe40: (TS28, knock-in reporter) PMID:24194600
- Cfap299: (TS28, knock-in reporter) PMID:24194600
- Rbm12: (TS21, RNA in situ) PMID:16033648; (TS27, RNA in situ) PMID:16033648
- Man2b1: (TS22, RNA in situ) PMID:14681479
- Paxbp1: (TS22, RNA in situ) PMID:14681479
- Srpk1: (TS22, RNA in situ) PMID:14681479
- Phf21b: (TS21, RNA in situ) PMID:15618518; (TS27, RNA in situ) PMID:15618518
- Polr2l: (TS22, RNA in situ) PMID:14681479
- Sema3f: (TS28, knock-in reporter) PMID:24194600; (TS21, RNA in situ) PMID:15473965
- Syncrip: (TS27, RNA in situ) PMID:16033648; (TS21, RNA in situ) PMID:16033648; 1 more
- Dennd2d: (TS28, knock-in reporter) PMID:24194600
- Ywhag: (TS22, RNA in situ) PMID:14681479
- Mars2: (TS28, knock-in reporter) PMID:24194600
- Khdrbs1: (TS21, RNA in situ) PMID:16033648; (TS27, RNA in situ) PMID:16033648
- Pepd: (TS28, RT-PCR)
- Ipp: (TS28, knock-in reporter) PMID:24194600
- Eno3: (TS22, RNA in situ) PMID:14681479; (TS28, RT-PCR)
- Aldh1l1: (TS22, RNA in situ) PMID:14681479
- Mme: (TS28, RT-PCR)
- Pde4d: (TS22, RNA in situ) PMID:14681479
- Htr3a: (TS28, RT-PCR)
- Hnrnpc: (TS21, RNA in situ) PMID:16033648; (TS27, RNA in situ) PMID:16033648
- Gtf2i: (TS21, RNA in situ) PMID:15618518
- Gfod2: (TS28, knock-in reporter) PMID:24194600
- Hdlbp: (TS21, RNA in situ) PMID:16033648
- Syt3: (TS22, RNA in situ) PMID:14681479
- Pck2: (TS22, RNA in situ) PMID:14681479
- Foxa1: (TS21, RNA in situ) PMID:15618518
- Uqcrb: (TS22, RNA in situ) PMID:14681479
- Fscn1: (TS20, RNA in situ) PMID:15465486; (TS22, RNA in situ) PMID:15465486
- Idh3a: (TS22, RNA in situ) PMID:14681479
- Mettl22: (TS28, knock-in reporter) PMID:24194600
- Taf1 (TATA-box binding protein associated factor 1): (TS27, RNA in situ) PMID:15618518; (TS21, RNA in situ) PMID:15618518
- Pak2: (TS28, western) PMID:33482876
- Erbb3: (TS28, RT-PCR)
- Atp5f1c: (TS22, RNA in situ) PMID:14681479
- Lpp (LIM domain containing preferred translocation partner in lipoma): (TS28, knock-in reporter) PMID:24194600
- Jak3: (TS28, RT-PCR)
- Naa20: (TS28, western) PMID:22101279; (TS22, immunohistochemistry) PMID:22101279
- Stk32c: (TS28, knock-in reporter) PMID:24194600
- Pum1: (TS27, RNA in situ) PMID:16033648; (TS21, RNA in situ) PMID:16033648
- Ndufs3: (TS22, RNA in situ) PMID:14681479
- Scamp5: (TS28, knock-in reporter) PMID:24194600
- Csdc2: (TS23, RNA in situ) PMID:21267068
- Prune1: (TS27, RNA in situ) PMID:17033939; (TS22, RNA in situ) PMID:17033939
- Plppr2: (TS23, RNA in situ) PMID:21267068
- Neurog1: (TS22, RNA in situ) PMID:17953485; (TS22, RNA in situ) PMID:14681479
- Kcnip3: (TS28, RT-PCR) PMID:16112838
- Barhl2: (TS23, RNA in situ) PMID:21267068
- Ints12: (TS28, knock-in reporter) PMID:24194600
- Rab24: (TS28, knock-in reporter) PMID:24194600
- G6pc3: (TS22, RNA in situ) PMID:14681479
- Ptbp2: (TS21, RNA in situ) PMID:16033648; (TS27, RNA in situ) PMID:16033648; 1 more
- Pip4k2c (phosphatidylinositol-5-phosphate 4-kinase, type II, gamma): (TS28, knock-in reporter) PMID:24194600
- Ghitm: (TS22, RNA in situ) PMID:14681479
- Dpyd: (TS22, RNA in situ) PMID:14681479
- Wbp1l: (TS28, knock-in reporter) PMID:24194600
- Mlx: (TS28, knock-in reporter) PMID:24194600
- Gls: (TS22, RNA in situ) PMID:14681479
- Bcl6: (TS28, RT-PCR)
- Zfp423: (TS22, RNA in situ) PMID:14681479; (TS22, RNA in situ) PMID:17953485
- Ass1: (TS22, RNA in situ) PMID:14681479
- Chkb: (TS22, RNA in situ) PMID:14681479
- Lhx6: (TS27, RNA in situ) PMID:15618518; (TS21, RNA in situ) PMID:15618518; 8 more
- Prc1: (TS22, RNA in situ) PMID:14681479
- Cdh2: (TS22, RNA in situ) PMID:14681479
- Tmem51 (transmembrane protein 51): (TS28, knock-in reporter) PMID:24194600
- Epha7: (TS25, RNA in situ) PMID:8750872; (TS27, RNA in situ) PMID:37700636; 4 more
- Brd7: (TS21, RNA in situ) PMID:15618518
- Celf6: (TS21, RNA in situ) PMID:16033648; (TS27, RNA in situ) PMID:16033648
- Th: (TS28, western) PMID:31704785; (TS26, immunohistochemistry) PMID:39117691; 22 more
- Haus6: (TS22, RNA in situ) PMID:14681479
- Cdkn1a: (TS22, RNA in situ) PMID:14681479
- Rbm4 (RNA binding motif protein 4): (TS27, RNA in situ) PMID:16033648; (TS21, RNA in situ) PMID:16033648; 1 more
- Itgb1: (TS28, RT-PCR)
- Pinx1: (TS21, RNA in situ) PMID:16033648; (TS27, RNA in situ) PMID:16033648
- Qki: (TS21, RNA in situ) PMID:16033648; (TS27, RNA in situ) PMID:16033648
- Nrxn1: (TS23, RNA in situ) PMID:7722633
- Mak16: (TS21, RNA in situ) PMID:16033648; (TS27, RNA in situ) PMID:16033648
- Sh3gl3: (TS28, RNA in situ) PMID:10816441
- Ppp1r14b: (TS21, RNA in situ) PMID:15618518
- Fuca2: (TS22, RNA in situ) PMID:14681479
- Dpysl2: (TS22, RNA in situ) PMID:14681479
- Ryk: (TS22, RNA in situ) PMID:14681479; (TS28, RT-PCR)
- St6galnac5: (TS23, RNA in situ) PMID:21267068; (TS22, RNA in situ) PMID:14681479
- Ginm1: (TS28, knock-in reporter) PMID:24194600
- Map3k5: (TS22, RNA in situ) PMID:14681479
- Ccdc180 (coiled-coil domain containing 180): (TS28, knock-in reporter) PMID:24194600
- Msra: (TS22, RNA in situ) PMID:14681479
- Brd2: (TS27, RNA in situ) PMID:15618518; (TS21, RNA in situ) PMID:15618518
- Taf3: (TS22, RNA in situ) PMID:14681479
- Psmc3: (TS22, RNA in situ) PMID:14681479
- Ccne1: (TS28, immunohistochemistry) PMID:20863901
- Sap18: (TS21, RNA in situ) PMID:15618518; (TS27, RNA in situ) PMID:15618518
- Dsg2: (TS28, knock-in reporter) PMID:24194600
- Carf: (TS28, western) PMID:20519520
- Mtr: (TS22, RNA in situ) PMID:14681479
- Braf: (TS28, RT-PCR); (TS26, RNA in situ) PMID:28973166
- Atoh7: (TS21, RNA in situ) PMID:15618518
- Tmod3: (TS22, RNA in situ) PMID:14681479
- Rbm3: (TS27, RNA in situ) PMID:16033648; (TS21, RNA in situ) PMID:16033648
- Pfdn5: (TS28, knock-in reporter) PMID:24194600
- Map3k1: (TS28, RT-PCR); (TS22, RNA in situ) PMID:34321999
- Mmp17: (TS27, knock-in reporter) PMID:28926609
- Nptn: (TS28, knock-in reporter) PMID:24194600
- Mrps25: (TS28, knock-in reporter) PMID:24194600
- Cpz: (TS22, RNA in situ) PMID:14681479
- Aprt: (TS22, RNA in situ) PMID:14681479
- Cryzl1: (TS22, RNA in situ) PMID:14681479
- Wnt5a: (TS28, RT-PCR)
- Mthfd2: (TS28, knock-in reporter) PMID:24194600; (TS22, RNA in situ) PMID:14681479
- Cntnap5b: (TS28, RNA in situ) PMID:18949514
- Spin1: (TS28, knock-in reporter) PMID:24194600
- Nr6a1: (TS28, knock-in reporter) PMID:24194600; (TS21, RNA in situ) PMID:15618518
- Ckb: (TS22, RNA in situ) PMID:14681479
- Lrrtm2: (TS28, RNA in situ) PMID:12676565
- Esx1: (TS27, RNA in situ) PMID:15618518; (TS21, RNA in situ) PMID:15618518
- Pde7a: (TS22, RNA in situ) PMID:14681479
- Dpm2: (TS28, knock-in reporter) PMID:24194600
- Fmr1: (TS27, RNA in situ) PMID:16033648; (TS21, RNA in situ) PMID:16033648; 1 more
- Gstm1: (TS22, RNA in situ) PMID:14681479
- Clpx: (TS28, knock-in reporter) PMID:24194600
- Pfdn6: (TS28, knock-in reporter) PMID:24194600
- Kif1a: (TS28, western) PMID:9115736
- Usf3: (TS28, knock-in reporter) PMID:24194600
- L1cam: (TS26, immunohistochemistry) PMID:32561725; (TS26, immunohistochemistry) PMID:30044992; 2 more
- Pcdha: (TS22, RNA in situ) PMID:14681479
- Nfs1: (TS22, RNA in situ) PMID:14681479
- Shisa9: (TS26, RNA in situ) PMID:20185686; (TS28, RNA in situ) PMID:20185686
- Cars1: (TS22, RNA in situ) PMID:14681479
- Tenm3: (TS22, RNA in situ) PMID:14681479; (TS23, RNA in situ) PMID:16919471; 6 more
- Kifc2: (TS28, western) PMID:9115736; (TS22, RNA in situ) PMID:14681479
- Trpm7: (TS28, knock-in reporter) PMID:24194600
- St6galnac4: (TS22, RNA in situ) PMID:14681479
- Cacybp: (TS28, western) PMID:25261685
- Resp18: (TS28, RT-PCR) PMID:21104147
- Pax6: (TS22, RNA in situ) PMID:17953485; (TS22, RNA in situ) PMID:14681479
- Bcl7b: (TS28, knock-in reporter) PMID:24194600
- Kpna4: (TS22, RNA in situ) PMID:14681479
- Gpr22 (G protein-coupled receptor 22): (TS28, knock-in reporter) PMID:24194600
- Nr2c1: (TS21, RNA in situ) PMID:15618518
- Slc18a2: (TS22, RNA in situ) PMID:14681479; (TS23, RNA in situ) PMID:21267068
- Mybl2: (TS21, RNA in situ) PMID:15618518
- Ptgdr: (TS28, RT-PCR)
- Six3 (sine oculis-related homeobox 3): (TS23, immunohistochemistry) PMID:32561725; (TS21, RNA in situ) PMID:15618518; 7 more
- Prkra: (TS21, RNA in situ) PMID:16033648
- Pdgfa (platelet derived growth factor, alpha): (TS28, RNA in situ) PMID:1986867; (TS28, RT-PCR)
- Alg8: (TS22, RNA in situ) PMID:14681479
- Gpr156: (TS28, knock-in reporter) PMID:24194600
- Grn: (TS28, knock-in reporter) PMID:20737593; (TS28, immunohistochemistry) PMID:20737593; 1 more
- Man1a2: (TS22, RNA in situ) PMID:14681479
- Phb2: (TS22, RNA in situ) PMID:14681479
- Stk25: (TS22, RNA in situ) PMID:14681479
- Zyx: (TS21, RNA in situ) PMID:15618518
- Trim27: (TS21, RNA in situ) PMID:15618518
- Cops2: (TS22, RNA in situ) PMID:14681479
- Cdca7 (cell division cycle associated 7): (TS22, RNA in situ) PMID:14681479
- Fos: (TS28, immunohistochemistry) PMID:33482876; (TS28, RT-PCR)
- Cd40 (CD40 antigen): (TS28, RT-PCR)
- Ldb1: (TS21, RNA in situ) PMID:15618518; (TS23, RNA in situ) PMID:21267068; 1 more
- Borcs8: (TS28, knock-in reporter) PMID:24194600
- Ciz1: (TS27, RT-PCR) PMID:27163549; (TS23, RT-PCR) PMID:27163549; 1 more
- Lpl: (TS22, RNA in situ) PMID:14681479
- Kifc5b: (TS22, RNA in situ) PMID:14681479
- Ajap1: (TS28, knock-in reporter) PMID:24194600
- Cdkl3: (TS28, RT-PCR) PMID:18412109
- Asah1: (TS22, RNA in situ) PMID:14681479
- Elavl1: (TS21, RNA in situ) PMID:16033648
- Ntaq1 (N-terminal glutamine amidase 1): (TS28, knock-in reporter) PMID:24194600
- Gdnf: (TS28, RT-PCR)
- Camk2b: (TS28, RT-PCR)
- Bcl2: (TS28, RT-PCR)
- Nub1 (negative regulator of ubiquitin-like proteins 1): (TS28, knock-in reporter) PMID:24194600
- AI837181: (TS28, knock-in reporter) PMID:24194600
- Itga5: (TS28, RT-PCR)
- Clvs1: (TS28, knock-in reporter) PMID:24194600
- Slc16a3: (TS28, knock-in reporter) PMID:24194600
- Slc32a1: (TS23, RNA in situ) PMID:21267068; (TS22, RNA in situ) PMID:14681479; 1 more
- Hsd3b4: (TS22, RNA in situ) PMID:14681479
- Pklr: (TS22, RNA in situ) PMID:14681479
- Erh: (TS22, RNA in situ) PMID:14681479
- Pabpc5: (TS21, RNA in situ) PMID:16033648; (TS27, RNA in situ) PMID:16033648
- Gys1: (TS22, RNA in situ) PMID:14681479
- Nr1d1 (nuclear receptor subfamily 1, group D, member 1): (TS28, knock-in reporter) PMID:24194600
- Phox2a: (TS21, RNA in situ) PMID:15618518; (TS27, RNA in situ) PMID:15618518
- Hinfp: (TS21, RNA in situ) PMID:15618518
- Htr1d: (TS28, RT-PCR); (TS28, knock-in reporter) PMID:24194600
- Qdpr: (TS22, RNA in situ) PMID:14681479
- Patz1: (TS21, RNA in situ) PMID:15618518; (TS25, RNA in situ) PMID:22886576; 2 more
- Rab4a: (TS28, knock-in reporter) PMID:24194600
- Slitrk1 (SLIT and NTRK-like family, member 1): (TS28, western) PMID:18794888
- Hnrnpf (heterogeneous nuclear ribonucleoprotein F): (TS21, RNA in situ) PMID:16033648
- Mki67: (TS22, RNA in situ) PMID:14681479
- Rbms3: (TS27, RNA in situ) PMID:16033648
- Rnf166: (TS28, RNA in situ) PMID:33130818
- Rgl2: (TS28, RT-PCR)
- Pcnx3: (TS28, knock-in reporter) PMID:24194600
- Htr5b: (TS28, RT-PCR)
- Cux1: (TS27, RNA in situ) PMID:15618518; (TS21, RNA in situ) PMID:15618518; 1 more
- Vezt: (TS28, RNA in situ) PMID:20188128; (TS28, knock-in reporter) PMID:24194600
- Zic2: (TS28, RT-PCR)
- Aurkb: (TS22, RNA in situ) PMID:14681479; (TS28, RT-PCR)
- Zcchc12: (TS21, RNA in situ) PMID:16033648; (TS27, RNA in situ) PMID:16033648
- Nos2: (TS28, RT-PCR)
- Atf6b: (TS27, RNA in situ) PMID:15618518; (TS22, RNA in situ) PMID:14681479
- Twf1: (TS22, RNA in situ) PMID:14681479
- Tiam2: (TS25, RNA in situ) PMID:11900975; (TS23, RNA in situ) PMID:19030180; 1 more
- G3bp1 (G3BP stress granule assembly factor 1): (TS28, knock-in reporter) PMID:24194600; (TS22, RNA in situ) PMID:14681479; 1 more
- Zfp689: (TS28, knock-in reporter) PMID:24194600
- Hnrnpr: (TS27, RNA in situ) PMID:16033648; (TS21, RNA in situ) PMID:16033648
- Fbxl21: (TS28, knock-in reporter) PMID:24194600
- Arhgap35 (Rho GTPase activating protein 35): (TS28, western) PMID:11044403
- Cops6: (TS27, RNA in situ) PMID:15618518
- Pdss2: (TS28, knock-in reporter) PMID:24194600
- Gpr176 (G protein-coupled receptor 176): (TS28, knock-in reporter) PMID:24194600
- Syt5: (TS22, RNA in situ) PMID:14681479
- Fas (Fas cell surface death receptor): (TS28, RT-PCR)
- Drd2: (TS28, RT-PCR); (TS28, RT-PCR) PMID:16865686; 12 more
- Slco5a1: (TS23, RNA in situ) PMID:21267068
- Ddost: (TS22, RNA in situ) PMID:14681479
- Elmo1: (TS28, RNA in situ) PMID:31521773; (TS25, RNA in situ) PMID:31521773
- Gpd2: (TS22, RNA in situ) PMID:14681479
- Mapk1: (TS28, RT-PCR); (TS28, western) PMID:14741752; 6 more
- Rdh10: (TS24, RNA in situ) PMID:18399539; (TS22, RNA in situ) PMID:18399539; 1 more
- Tcf4 (transcription factor 4): (TS21, RNA in situ) PMID:15618518; (TS22, RNA in situ) PMID:14681479; 2 more
- Ube3b: (TS22, RNA in situ) PMID:14681479
- Syk: (TS26, western) PMID:33917019; (TS28, western) PMID:33917019; 2 more
- Hepacam: (TS22, RNA in situ) PMID:14681479; (TS22, RNA in situ) PMID:17953485
- Taf4: (TS27, RNA in situ) PMID:11570813
- Tesk2: (TS22, RNA in situ) PMID:14681479
- Kit: (TS28, RNA in situ) PMID:1811937
- St8sia2: (TS27, RNA in situ) PMID:9231707; (TS27, northern) PMID:9231707
- Nras: (TS28, knock-in reporter) PMID:24194600
- Frrs1l: (TS28, knock-in reporter) PMID:24194600
- Klf11: (TS27, RT-PCR) PMID:20201061; (TS28, RT-PCR) PMID:20201061; 2 more
- Ogt: (TS22, RNA in situ) PMID:14681479
- Fhl1 (four and a half LIM domains 1): (TS22, RNA in situ) PMID:14681479
- Rrm1: (TS22, RNA in situ) PMID:14681479
- Kcnj9: (TS28, RT-PCR); (TS28, knock-in reporter) PMID:24194600
- Cyb5r3: (TS28, knock-in reporter) PMID:24194600
- Pcyt1a: (TS22, RNA in situ) PMID:14681479
- Itsn1: (TS22, RNA in situ) PMID:14681479
- Agpat5: (TS22, RNA in situ) PMID:14681479
- Pkn1: (TS28, knock-in reporter) PMID:24194600
- Rbm8a: (TS27, RNA in situ) PMID:16033648; (TS21, RNA in situ) PMID:16033648
- Stat3: (TS28, RT-PCR)
- Cadps: (TS28, immunohistochemistry) PMID:16506193
- Dhx40: (TS28, knock-in reporter) PMID:24194600
- Plp1 (proteolipid protein (myelin) 1): (TS22, RNA in situ) PMID:14681479
- St6gal1 (beta galactoside alpha 2,6 sialyltransferase 1): (TS22, RNA in situ) PMID:14681479
- Jag2: (TS28, knock-in reporter) PMID:24194600
- Pla2g12a: (TS22, RNA in situ) PMID:14681479
- Ache: (TS28, RT-PCR)
- Ccnd2: (TS27, immunohistochemistry) PMID:16627858; (TS26, immunohistochemistry) PMID:16627858; 4 more
- Slc1a1: (TS28, knock-in reporter) PMID:24194600; (TS28, RT-PCR)
- Amd1: (TS22, RNA in situ) PMID:14681479
- Ntrk2: (TS23, RNA in situ) PMID:19030180; (TS25, RNA in situ) PMID:8223273
- Cemip2: (TS22, RNA in situ) PMID:14681479; (TS22, RNA in situ) PMID:17953485
- Clybl: (TS22, RNA in situ) PMID:14681479; (TS28, knock-in reporter) PMID:24194600
- Smarce1: (TS27, RNA in situ) PMID:15618518; (TS21, RNA in situ) PMID:15618518
- Tars1: (TS22, RNA in situ) PMID:14681479
- Acadsb: (TS22, RNA in situ) PMID:14681479
- Epha3: (TS20, RNA in situ) PMID:15892098; (TS21, immunohistochemistry) PMID:15892098; 2 more
- Bach2: (TS26, RNA in situ) PMID:28213137; (TS23, RNA in situ) PMID:28213137; 2 more
- Sfpq (splicing factor proline/glutamine rich (polypyrimidine tract binding protein associated)): (TS27, RNA in situ) PMID:16033648; (TS21, RNA in situ) PMID:16033648
- Ipo9: (TS25, immunohistochemistry) PMID:23605716; (TS27, immunohistochemistry) PMID:23605716
- Dgkg: (TS22, RNA in situ) PMID:14681479
- Llgl1: (TS21, RNA in situ) PMID:15618518; (TS22, RNA in situ) PMID:14681479
- Sox21 (SRY (sex determining region Y)-box 21): (TS27, RNA in situ) PMID:15618518; (TS21, RNA in situ) PMID:15618518
- Chd2: (TS22, RNA in situ) PMID:14681479
- Pds5a: (TS22, RNA in situ) PMID:14681479
- Pmm2: (TS22, RNA in situ) PMID:14681479
- Cxcl12: (TS22, western) PMID:15756692; (TS22, RNA in situ) PMID:14681479; 1 more
- Rmst (rhabdomyosarcoma 2 associated transcript (non-coding RNA)): (TS28, northern) PMID:20062813
- Pttg1ip: (TS22, RNA in situ) PMID:14681479
- Plk2: (TS22, RNA in situ) PMID:14681479
- Rer1: (TS28, knock-in reporter) PMID:24194600
- Satb2: (TS28, knock-in reporter) PMID:23144223; (TS27, knock-in reporter) PMID:23144223
- Kars1: (TS28, knock-in reporter) PMID:24194600; (TS22, RNA in situ) PMID:14681479
- Rnf133: (TS28, knock-in reporter) PMID:24194600
- Prickle2: (TS25, RNA in situ) PMID:16487141; (TS28, RNA in situ) PMID:16487141
- Hipk2: (TS22, RNA in situ) PMID:14681479
- Itgb2: (TS28, RT-PCR)
- Safb: (TS27, RNA in situ) PMID:16033648; (TS21, RNA in situ) PMID:16033648
- Crebzf: (TS22, RNA in situ) PMID:14681479
- Rbpms: (TS27, RNA in situ) PMID:16033648; (TS21, RNA in situ) PMID:16033648
- Dag1: (TS28, immunohistochemistry) PMID:15351499; (TS28, RT-PCR)
- Cnih1: (TS22, RNA in situ) PMID:14681479
- Nfib: (TS27, RNA in situ) PMID:15618518; (TS21, RNA in situ) PMID:15618518
- Adrb1: (TS28, RT-PCR)
- Igfbpl1: (TS22, RNA in situ) PMID:14681479; (TS22, RNA in situ) PMID:17953485
- Cd47: (TS28, RT-PCR)
- Mtcp1: (TS28, RT-PCR)
- Lpar4: (TS28, western) PMID:41411209
- Supt6: (TS27, RNA in situ) PMID:16033648
- Efhc1: (TS28, RT-PCR) PMID:20015616
- Sorl1: (TS28, knock-in reporter) PMID:24194600
- Pcyt2: (TS22, RNA in situ) PMID:14681479
- Adamts1: (TS22, RNA in situ) PMID:14681479; (TS22, RNA in situ) PMID:34321999
- Prickle1: (TS28, RNA in situ) PMID:16487141; (TS25, RNA in situ) PMID:23420014; 2 more
- Tecpr1: (TS22, RNA in situ) PMID:17953485
- Abi1: (TS28, RT-PCR)
- Iars1: (TS22, RNA in situ) PMID:14681479
- Ilk: (TS28, RT-PCR); (TS28, knock-in reporter) PMID:24194600
- Macrod2 (mono-ADP ribosylhydrolase 2): (TS26, RNA in situ) PMID:17586838; (TS28, western) PMID:30227424
- Kcnip2: (TS28, RT-PCR) PMID:16112838
- Rasa3: (TS28, knock-in reporter) PMID:24194600
- Calm2 (calmodulin 2): (TS22, RNA in situ) PMID:14681479
- Rack1: (TS28, immunohistochemistry) PMID:16414032; (TS26, RNA in situ) PMID:16414032
- Adsl: (TS22, RNA in situ) PMID:14681479
- Pnrc1: (TS22, RNA in situ) PMID:14681479
- Ghr: (TS28, RT-PCR)
- Gcsam: (TS28, RT-PCR)
- Pla2g4b: (TS22, RNA in situ) PMID:14681479
- Chst2: (TS22, RNA in situ) PMID:14681479
- Ca11: (TS22, RNA in situ) PMID:14681479; (TS22, RNA in situ) PMID:17626619
- Tmod2 (tropomodulin 2): (TS28, knock-in reporter) PMID:24194600
- Aff2: (TS26, RNA in situ) PMID:12079280
- Ip6k2: (TS22, RNA in situ) PMID:14681479
- Tnpo2: (TS28, knock-in reporter) PMID:24194600
- Sh3tc2: (TS28, knock-in reporter) PMID:24194600
- Pde8b: (TS22, RNA in situ) PMID:14681479
- Klhdc2: (TS28, knock-in reporter) PMID:24194600
- Rfx1: (TS21, RNA in situ) PMID:15618518; (TS27, RNA in situ) PMID:15618518
- Shc2: (TS28, western) PMID:15716419
- Prdm12 (PR domain containing 12): (TS20, RNA in situ) PMID:19050759
- Spi1: (TS22, RNA in situ) PMID:14681479
- Rpn1: (TS22, RNA in situ) PMID:14681479
- Mrgpre (MAS-related GPR, member E): (TS28, knock-in reporter) PMID:24194600
- Cdc14a: (TS22, RNA in situ) PMID:14681479; (TS28, knock-in reporter) PMID:24194600
- Lrrtm3: (TS26, RT-PCR) PMID:17098871; (TS28, RT-PCR) PMID:17098871
- Grik1 (glutamate receptor, ionotropic, kainate 1): (TS22, RNA in situ) PMID:14681479; (TS28, knock-in reporter) PMID:24194600
- Slc35f2 (solute carrier family 35, member F2): (TS22, RNA in situ) PMID:14681479
- Zik1: (TS21, RNA in situ) PMID:15618518
- Etv3 (ets variant 3): (TS21, RNA in situ) PMID:15618518; (TS27, RNA in situ) PMID:15618518
- Ryr2: (TS28, knock-in reporter) PMID:24194600
- Dpysl3: (TS22, RNA in situ) PMID:14681479
- Slc39a1: (TS22, RNA in situ) PMID:14681479
- Eef1a1: (TS28, RT-PCR)
- Espl1: (TS22, RNA in situ) PMID:14681479
- Fgf11: (TS22, RNA in situ) PMID:14681479
- Ccdc88c: (TS28, knock-in reporter) PMID:28746879
- Srsf6: (TS21, RNA in situ) PMID:16033648; (TS27, RNA in situ) PMID:16033648
- Nf1: (TS28, RT-PCR)
- Ptbp3: (TS21, RNA in situ) PMID:16033648
- Gja1: (TS22, RNA in situ) PMID:14681479
- Ndn: (TS22, RNA in situ) PMID:14681479; (TS28, northern) PMID:1394972; 1 more
- Ranbp3 (RAN binding protein 3): (TS27, RNA in situ) PMID:16033648; (TS21, RNA in situ) PMID:16033648
- Ctnna1: (TS22, RNA in situ) PMID:14681479
- Psmg1: (TS28, knock-in reporter) PMID:24194600
- Nr1h2: (TS21, RNA in situ) PMID:15618518; (TS27, RNA in situ) PMID:15618518
- Enox1: (TS28, knock-in reporter) PMID:24194600
- Sdhc: (TS28, knock-in reporter) PMID:24194600; (TS22, RNA in situ) PMID:14681479
- Pdhx: (TS22, RNA in situ) PMID:14681479
- Onecut1: (TS21, RNA in situ) PMID:15618518
- Ano1: (TS22, RNA in situ) PMID:14681479; (TS21, RNA in situ) PMID:19059364; 1 more
- Emc10: (TS28, knock-in reporter) PMID:24194600
- Smarcd1: (TS27, RNA in situ) PMID:15618518; (TS21, RNA in situ) PMID:15618518
- Tor1a: (TS23, western) PMID:16458269; (TS27, western) PMID:16458269; 2 more
- Tsc22d1: (TS22, RNA in situ) PMID:14681479
- Unc5b: (TS24, RNA in situ) PMID:23457482
- Odc1: (TS22, RNA in situ) PMID:14681479; (TS28, knock-in reporter) PMID:24194600
- F8: (TS28, RT-PCR)
- Tacr1 (tachykinin receptor 1): (TS22, RNA in situ) PMID:14681479
- Tcf7l1: (TS21, RNA in situ) PMID:15618518; (TS23, RNA in situ) PMID:21267068; 1 more
- Psmc1: (TS28, RT-PCR)
- Cdca5: (TS22, RNA in situ) PMID:14681479; (TS28, knock-in reporter) PMID:24194600
- Rpp25: (TS22, RNA in situ) PMID:14681479
- Alyref2: (TS21, RNA in situ) PMID:16033648; (TS27, RNA in situ) PMID:16033648
- Pdia3: (TS28, RT-PCR)
- Psap: (TS22, RNA in situ) PMID:14681479; (TS28, RT-PCR)
- Phf2: (TS22, RNA in situ) PMID:14681479
- Sltm: (TS21, RNA in situ) PMID:16033648; (TS27, RNA in situ) PMID:16033648
- Pou3f4: (TS22, RNA in situ) PMID:17953485; (TS22, RNA in situ) PMID:14681479; 2 more
- Klf7: (TS28, knock-in reporter) PMID:24194600; (TS21, RNA in situ) PMID:15618518; 1 more
- Traf4: (TS22, RNA in situ) PMID:14681479
- Cct4: (TS28, knock-in reporter) PMID:24194600
- Idh1 (isocitrate dehydrogenase 1 (NADP+), soluble): (TS22, RNA in situ) PMID:14681479
